riluzole
Homo sapiens, DSigDB

Evidence: approved drug, ChEMBL activity

Targets (5):
- CYP1A2 (cytochrome P450 family 1 subfamily A member 2): AC50 630.96 nM; AC50 316.23 nM
- CYP3A4 (cytochrome P450 family 3 subfamily A member 4): Potency 31622.8 nM; AC50 31622.8 nM
- NPC1 (NPC intracellular cholesterol transporter 1): Potency 10322.5 nM
- RAB9A (RAB9A, member RAS oncogene family): Potency 10322.5 nM
- TARDBP (TAR DNA binding protein): Potency 12589.3 nM
